# abnormal cochlear potential

Organism: Mus musculus (genes given as human orthologs)
Source: Harmonizome dataset MPO Gene-Phenotype Associations
Set type: phenotype
Association: gene-phenotype associations from phenotyping studies of knockout mice
Measurement: association by various assays depending on phenotype

anomaly in the evoked response of the cochlea (Mammalian Phenotype Ontology, MP_0006332)

Genes (14):
OTOS, PDZD7, USH1G, GJB6, SLC26A5, THRB, MYO7A, STRC, ALG10, ATP2B2, TECTA, CHD7, CLRN1, ESPN

Link: http://www.informatics.jax.org/searches/Phat.cgi?id=MP:0006332
